Set: Oral Cleft
Species: Homo sapiens
Database: Harmonizome dataset DisGeNET Gene-Disease Associations
Description: The presence of a cleft in the oral cavity, the two main types of which are cleft lip and cleft palate. In cleft lip, there is the congenital failure of the maxillary and median nasal processes to fuse, forming a groove or fissure in the lip. In cleft palate, there is a congenital failure of the palate to fuse properly, forming a grooved depression or fissure in the roof of the mouth. Clefts of the lip and palate can occur individually or together. It is preferable to code each defect separately. (Human Phenotype Ontology, HP_0000202)
Link: https://www.disgenet.org/browser/0/1/0/C4021813
Set type: disease
Association: gene-disease associations curated from genetic association studies
Measurement: genetic association by data aggregation from genome-wide association and other genetic association studies

Genes (84):
- ABCA4 (ATP binding cassette subfamily A member 4)
- ACTB (actin beta)
- AHI1 (Abelson helper integration site 1)
- ARID2 (AT-rich interaction domain 2)
- ARL13B (ARF like GTPase 13B)
- ARL3 (ARF like GTPase 3)
- ARL6IP6 (ARF like GTPase 6 interacting protein 6)
- ARMC9 (armadillo repeat containing 9)
- B9D1 (B9 domain containing 1)
- BCOR (BCL6 corepressor)
- BMP4 (bone morphogenetic protein 4)
- CALML3 (calmodulin like 3)
- CBS (cystathionine beta-synthase)
- CC2D2A (coiled-coil and C2 domain containing 2A)
- CDH1 (cadherin 1)
- CEP104 (centrosomal protein 104)
- CEP120 (centrosomal protein 120)
- CEP41 (centrosomal protein 41)
- CFAP57 (cilia and flagella associated protein 57)
- COLEC10 (collectin subfamily member 10)
- COLEC11 (collectin subfamily member 11)
- COTL1 (coactosin like F-actin binding protein 1)
- CPLANE1 (ciliogenesis and planar polarity effector complex subunit 1)
- CRISPLD2 (cysteine rich secretory protein LCCL domain containing 2)
- CSPP1 (centrosome and spindle pole associated protein 1)
- CSRP3 (cysteine and glycine rich protein 3)
- CYP1A1 (cytochrome P450 family 1 subfamily A member 1)
- DDX3X (DEAD-box helicase 3 X-linked)
- EFNB1 (ephrin B1)
- EMG1 (EMG1 N1-specific pseudouridine methyltransferase)
- EPHX1 (epoxide hydrolase 1)
- FUZ (fuzzy planar cell polarity protein)
- GABRB3 (gamma-aminobutyric acid type A receptor subunit beta3)
- GOSR2 (golgi SNAP receptor complex member 2)
- GSTM1 (glutathione S-transferase mu 1)
- GSTT1 (glutathione S-transferase theta 1)
- HESX1 (HESX homeobox 1)
- HIF1A (hypoxia inducible factor 1 subunit alpha)
- HYLS1 (HYLS1 centriolar and ciliogenesis associated)
- IKBKG (inhibitor of nuclear factor kappa B kinase regulatory subunit gamma)
- INPP5E (inositol polyphosphate-5-phosphatase E)
- IRF6 (interferon regulatory factor 6)
- JARID2 (jumonji and AT-rich interaction domain containing 2)
- KATNIP (katanin interacting protein)
- KIAA0586 (KIAA0586)
- LHX3 (LIM homeobox 3)
- LHX4 (LIM homeobox 4)
- MASP1 (MBL associated serine protease 1)
- MEIS2 (Meis homeobox 2)
- MKS1 (MKS transition zone complex subunit 1)
- MMP3 (matrix metallopeptidase 3)
- MSX1 (msh homeobox 1)
- MTHFR (methylenetetrahydrofolate reductase)
- NAA10 (N-alpha-acetyltransferase 10, NatA catalytic subunit)
- NRG1 (neuregulin 1)
- NTN1 (netrin 1)
- NXN (nucleoredoxin)
- PAX3 (paired box 3)
- PAX7 (paired box 7)
- PHF6 (PHD finger protein 6)
- PIBF1 (progesterone immunomodulatory binding factor 1)
- POU1F1 (POU class 1 homeobox 1)
- PROP1 (PROP paired-like homeobox 1)
- PTCH1 (patched 1)
- ROR2 (ROR family WNT receptor 2)
- RPGRIP1L (RPGRIP1 like)
- RSPO2 (R-spondin 2)
- SHTN1 (shootin 1)
- SPECC1L (sperm antigen with calponin homology and coiled-coil domains 1 like)
- SRCAP (Snf2 related CREBBP activator protein)
- TCN2 (transcobalamin 2)
- TCTN1 (tectonic family member 1)
- TCTN2 (tectonic family member 2)
- TGFA (transforming growth factor alpha)
- TGFB3 (transforming growth factor beta 3)
- TGFBR1 (transforming growth factor beta receptor 1)
- TGFBR2 (transforming growth factor beta receptor 2)
- TMEM237 (transmembrane protein 237)
- TMEM67 (transmembrane protein 67)
- TP63 (tumor protein p63)
- VANGL1 (VANGL planar cell polarity protein 1)
- WNT10A (Wnt family member 10A)
- WNT3 (Wnt family member 3)
- WNT4 (Wnt family member 4)
